# malignant glioma

Organism: Homo sapiens
Source: Harmonizome dataset DISEASES Text-mining Gene-Disease Association Evidence Scores
Set type: disease
Association: gene-disease associations from automated text-mining of biomedical literature
Measurement: association by text-mining

A cell type cancer that has_material_basis_in glial cells and is located_in brain or located_in spine. (Human Disease Ontology, DOID_3070)

Genes (1808):
IDH1, TP53, EGFR, MGMT, PTEN, GFAP, PROM1, IDH2, DNMT3B, NES, NF1, AKT1, OLIG2, MMP2, VEGFA, CDKN2A, TNC, CASP3, TNFSF10, LGI1, MTOR, STAT3, KIAA1549, MDM2, MMP9,
COX8A, BAX, RTEL1, CCDC26, SMUG1, MET, FLT1, BIRC5, SOX2, SYP, IL13RA2, FN1, CDK4, LRRC4, FGF2, PDGFRA, HIF1A, PHLDB1, GLI1, TERT, KNG1, BCL2L1, PCNA, PDGFB, CCND1,
PRKDC, LGI3, IL13, FASLG, NOTCH1, BCAN, TGFB2, CASP8, IL2, TGFB1, KDR, CD44, GJA1, NF2, ANXA5, DMBT1, RAC1, PARP1, RAC3, TYRO3, MIR21, PLAU, IFNB1, ENO2, GLIPR1,
CDKN1A, HGF, SRC, MELK, ABCG2, PTPRZ1, FUBP1, MIB1, H2AX, IGFBP2, JUN, TOP1, CTSB, BMI1, ABCB1, EPHA2, TNS1, HRAS, FGD1, CASP9, HPD, H3-3B, H3-3A, CXCL12, TNF,
ATF5, HBA1, EMP3, ADGRB1, NOTCH2, BSG, NRP1, SHH, HBA2, OLIG1, CDKN2B, PTN, CD4, NOTCH2NLA, CFH, FABP3, FABP7, NANOG, NGF, CD34, LRIG1, H3C2, H3C7, H3C8, H3C4,
H3C12, H3C11, DNTT, HK1, YEATS4, COL18A1, H3C3, H3C1, H3C6, H3C10, ATRX, FGF1, BECN1, BCL2L12, CSPG4, ERBB2, LGI4, SRSF1, MIR221, SEBOX, HSP90AA1, HDAC9, NOP53, DES, MTAP,
CDC42, GLB1, XIAP, DIABLO, MAP2, LRIG3, TSPO, B4GALT5, EZH2, RB1, IL1B, ZHX2, GNA15, XRCC1, RPS6KB1, PDGFRB, GNA11, PTGS2, TIMP2, ING4, ANGPT2, ATP23, FPR1, PDCD4, BICRA,
ADAM22, CDK2, CDK6, IGF1, AIFM1, CD68, ADCY2, RBFOX3, RICTOR, THBS1, MIR10B, SPARC, EEF2K, MIR222, GLI2, ATM, MTDH, PKM, CCNB1, FGFR1, CDH2, NDRG2, TIMP1, F8, TNFRSF10B,
RET, DNAH8, CA9, PTPN11, MAP4, MIR137, CSF2, PTPRD, EGR1, CAV1, MSI1, UPRT, SLC2A1, PIK3CA, CHEK1, PMS2, ILK, MIIP, NFKBIA, ERCC1, HSPA4, MSH6, TFRC, ROS1, MMP14,
AKT2, ATG5, H3-7, CXCR4, CAB39, CDH1, MBP, CXCL8, EIF2AK3, ERBB3, IGHV3-30, LRIG2, BCL2, EIF4EBP1, FOS, TACC3, CDH5, CHMP2A, IL6, CNTNAP2, B3GAT1, MDK, DLL3, GSTA4, IL4,
NFIX, NCAM1, FOXM1, ABCC3, EFNA1, GSTA3, GLS2, GSTA2, DLL4, CHI3L1, MKI67, AQP4, MX2, GSTA1, PNMA8A, CCN1, PLK1, LGALS1, PDGFA, MLH1, GLUL, TF, MIR145, TSC2, PTPN12,
TAC1, CLCN3, MMP1, BEX2, MAPK3, L1CAM, B4GALT6, NKX2-2, IGF1R, MXD4, SMO, DECR1, PLG, SEMA3G, APAF1, ACVR1, RAD51, HLA-B, HK2, NECTIN1, PTCH1, FOXP3, IFNA1, NFIC, PIK3C2B,
ID4, STAT1, XRCC3, SPP1, SST, MSH2, PLA2G12A, TACR1, CASP7, ALB, SPOCK3, CDKN1B, IDO1, RFX1, WNT2, INA, PSENEN, F3, LGI2, ERCC2, GLI3, MCRIP2, MXI1, SOX11, ODC1,
SLC7A11, HOXD10, MYC, KLF6, GSTP1, ERBB4, SLC1A2, FGFR2, FADD, CDKN2C, ABCC1, MDM4, QKI, GAPDH, SPHK1, AGO2, BCL2L11, TAP1, CORO1C, PHF3, NRAS, LNX1, BEX1, KRAS, AURKB,
VWF, CALM3, CALM2, ADCY1, IL4R, MMP7, EIF4E, PVR, ADAM23, TFPI2, CHI3L2, NEURL1, MBTPS1, CALM1, ADCY4, SOX10, ANXA2, CLDN5, DCX, IQGAP1, DKK3, HLA-A, AIF1, MMP16, GRP,
TRIM3, DOCK1, SLC5A5, CTSS, LAMB2, PMEL, DDIT3, CCKBR, LDLR, BCAT1, IFNA21, ICAM1, PIK3R1, ADCY7, SMAD2, AKT3, ACTB, OSM, LETMD1, ASIC2, CRYAB, HLA-C, MUC5B, ITGA2, CCL2,
MAPK8, NGFR, ST8SIA3, TIMP3, PHF20, ECT2, RECK, CBX7, IFNA17, NT5E, FAAH, PXN, GAS1, PRKD2, SEPTIN7, MIR17, PAX6, PDPN, KCNMA1, CCN3, MIR210, PTER, JAK2, OCLN, PTBP1,
LZTS2, ARL4D, EHD2, RHOB, HJURP, RPS6, GNAS, ADGRB2, MPG, AXL, ACTG1, PRND, WT1, ADAM17, JAK1, FAM131B, GLIPR1L1, AJAP1, WEE1, MAPT, EDA, DNMT1, CD274, OXCT1, SLC7A5,
FUS, ANGPT1, ASPM, CTSL, ADCY3, P2RY14, ADGRB3, SP1, CNR1, IL1A, ELAVL1, NDRG1, PGF, ANKDD1A, PCDHA13, RRP7A, POTEH, EPS8L1, ZCCHC13, GSTT4, SMARCB1, CADM3, ING1, GSTT1, LAMA4,
GMFG, ITGAM, MARK4, SEMA3B, VCAN, MAGED4B, MAGED4, B4GALT2, EPAS1, FOSL1, FER, TJP1, DHFR, CD46, GLIPR2, BUB3, RAMP3, CDC25C, ADCY10, ETS1, VCL, SOD2, ULK3, THY1, ATP10B,
ZNF677, ARMCX3, TNIP3, DHX57, ZSWIM5, TMEM178A, VN1R2, VN1R4, B4GALT3, ZFX, MAP1LC3B, UBA52, SLC5A7, FUT4, GDNF, UGT8, CCDC88A, ASIC1, MMP3, P2RY2, ID1, ADCY9, GSK3B, SOX4, CAT,
PLCG1, EPHB2, CAV2, ST8SIA1, HSF1, MIR10A, CDK1, ADCY6, FOSB, ENPP2, POMC, EZR, NUMB, PRKN, PKLR, LGALS3, ADCY5, RTN4, SLC67A1, CREB1, MIR15B, SIRT2, GALC, PDYN, CCND2,
RPGRIP1L, ARHGDIA, GPR82, CRK, ANXA1, CCNE1, SARS1, ZGPAT, PCDH9, HBEGF, MAPK14, STAG2, ADAM28, ATOH8, HEATR1, RASSF1, RAP1B, ADM, RASL10A, CXCL10, MCRS1, IFNA2, SPOCK2, NOB1, IGFBP3,
MYCN, SERPINE2, PIAS3, BMP4, HDAC7, GSTM3, NCAN, CCN2, SCRT1, PEA15, TK1, BIRC3, PLA2G4C, DAXX, TNFRSF12A, RAP2A, NREP, CEP15, APOOL, SBK2, ASPHD2, HLA-G, CARS1, DDR1, ATG7,
PTPRN2, MAEA, WNK2, PPARG, IFNA8, ULK1, SOX6, GLI4, HNF4A, KLHL30, SLC22A3, GSTM1, POLE2, SATB1, PRDX4, GRPR, CX3CR1, ADCY8, MYBL1, CETN3, MRI1, TOP3A, PTK2B, FBXO17, CALD1,
TSPYL5, SEMA3D, SLC6A1, XRCC6, HMGA2, JAG2, EME2, ITGB1, SNAI1, GSR, TUBA1A, GTPBP2, REST, CALCRL, CFLAR, PPP1R12A, LDHA, PTPRB, SLC1A1, PPP1R15A, PDCD5, KLRK1, ESR1, PCDH11Y, VEGFC,
SH3GL2, IL24, PEG3, HPGDS, BIRC2, MERTK, ROCK1P1, MKNK1, PCDH18, CDC25B, GADD45A, GSAP, FGFR4, VIM, DAAM1, EEF2, IQSEC3, SMAD4, FURIN, RSU1, KLF4, BNIP3, PODXL, RSL1D1, GPC1,
CDK7, HEY1, CPEB1, PLAGL2, FMNL2, ALK, S100A9, ERN1, SPOCK1, HAAO, BUB1, CDK20, SERPINE1, NTRK1, TYMP, WWOX, CD81, ZFHX4, TPD52L2, NOTCH4, PENK, ALPL, RPL37A, MAML1, CYP4B1,
VCAM1, STIP1, ZMYND10, RFX3, ROBO1, CD163, DKK1, UNG, MAG, HGFAC, ANKRD23, SLC38A5, XRCC4, CD70, FBXW7, FABP5, ALPP, SYF2, VOPP1, FMNL1, ALPG, ATP6V1E1, CCND3, ROCK1, SLC16A3,
PHF19, BCAS1, KCNH3, HDGF, SCGN, FRAT1, PCDH11X, AGAP2, SART1, BMP7, HAPLN2, TSC1, EFNB3, NEUROG2, UGCG, PTPA, IGF2, DAAM2, PCDHA8, NGB, AEBP1, HES5, MAGEA1, EFNB2, CXADR,
HLA-E, ADAM11, NUP107, NUCLEOLIN, CTSD, SEMA3A, CST9, STOML3, GRID2IP, EGFL7, MVP, BCAR1, NRP2, MAPK9, RNF32-DT, SAYSD1, ZEB1, RAMP2, ATF3, DGKI, SKP2, MSN, ARF6, HRK, DAP3,
ADARB2, IL13RA1, ADAM10, ALKBH2, HTR3A, HAPLN4, ALDH1A3, ZNF532, NEDD9, LCK, MCM7, S100B, CD86, FYN, RNF138, TXN, HMOX1, NEO1, BDKRB1, TYR, SSTR2, MIR181C, PTTG1, CX3CL1, CAMTA1,
PANX2, LOX, SYNE1, ATAD2B, TOP2A, CYP3A4, FSCN1, MARCKS, DTX1, WNT1, NPS, MDH1, HDAC3, ABCC4, ILF3, EDNRA, BDP1, AQP9, ITGAV, PLA2G1B, PIK3CB, GBP1, KCNN4, PRDX5, NTRK2,
NTS, DCK, CTLA4, HSP90AB1, TBXT, ZAR1, DCN, HDAC1, LAMP1, F2R, ENO1, GLIPR1L2, GPR137, PRF1, CNP, GREM1, NUP88, SLC35E3, HSPA9, MMP25, CD151, PANX3, ASCL1, FAXDC2, ZNF207,
BNIP3L, FSCN2, TLR9, MYB, NDRG4, MAP1A, SOX5, AURKA, MMP19, IL10, DIAPH2, NRCAM, PPP6C, YBX1, ID2, CALR, CCK, LIG4, IFNG, HOXD9, ADGRE5, GATA6, SMC1A, PRKCH, TSPYL4,
BDKRB2, RPA4, POLR2D, SMAD3, EPHB4, KCNJ3, HNRNPA1, MAD1L1, TGM2, PRDX1, NDUFA13, TNFRSF1A, HRC, TNFRSF19, LAP3, MAPKAPK2, GRB2, PIK3R3, KCNJ10, SDC2, PRAG1, NR2E1, MTR, CDC20, MAGEA3,
RAB31, BCKDHB, MIR107, POLD2, JAG1, ARHGAP21, RIOK1, SPC25, GDF15, SIRT1, ID3, TIE1, SPHK2, LYN, CYP2B6, CPT1C, CDH13, ADAMTS4, HMGB1, C1QTNF8, HES3, PCDHGA10, GPNMB, H4C3, H4C2,
H4C1, H4C6, H4C5, H4C4, H4C12, H4C11, H4C9, H4C8, H4C15, H4C14, PSMC6, CD80, CD276, USP7, THRA, RYK, H4C13, H4C16, MYCL, NFIA, PI15, ADRA2B, EFEMP1, BAK1, VAV3,
RELA, IGFBP7, CRISPLD1, IRGC, TRAF3IP3, PFDN1, UBE2C, ADAMTS3, CHAT, FST, FSCN3, PLPP3, ESM1, MAPK1, CKAP2, USP15, F2, MYO18B, APOD, WNT5A, UHRF1, CDH11, HSF2, SPRED1, AKR1C3,
SIM2, FASTK, E2F1, CD248, LIFR, ENG, RPTOR, FMNL3, NTN1, IGFBP4, FOXO3, BAD, TRADD, MIR190A, RAD51B, HPSE, ERCC4, PPP2CA, WIF1, PIN1, DRC10, BTRC, MIR184, BMP2, HSP90B1,
CXCR1, HNRNPL, MIR185, PPARA, ANXA7, OPRM1, FOXG1, PAK1, PTGES, NPR1, PACRG, TYMS, GUCY2C, TCTN1, TNIP2, STK11, DAO, MAGEA2, CLDN1, ZC2HC1A, BCCIP, ALOX5, HMMR, GLS, NELFB,
FOXO1, NCF4, PIK3CD, RPL14, PLXNA1, ITCH, EPHA3, IL4I1, CARD17P, KLF10, TNFRSF18, DIAPH1, ATP11A, CHAF1B, SDC1, EPOR, AHR, CASP6, TGFA, SLITRK3, HMGN1, SPC24, MYT1L, ADGRL4, GHRH,
PF4, FOXN1, PLAT, PPME1, NCOR2, LRRFIP1, UBE2H, ENPP1, MAST3, UGGT2, PFKM, ARMCX2, NAV3, XPO1, RTN4R, ST8SIA6, NHERF1, AGBL2, PTOV1, R3HDML, TGFBR2, B2M, CENPF, MAN2A2, SOX21,
SMAD6, RPS9, C11orf68, GPX1, PIDD1, ARF1, PPM1D, GPM6B, NTRK3, STAT5B, YY1, SOCS3, USP10, SLC1A3, TIGAR, TANK, HOXD8, PITX1, B4GALT1, ITGA5, CXCR6, CAMK2G, MIR95, PRKG2, HELZ,
TCF7L1, PLEK, CNTFR, DUSP4, NTF3, PTPN3, P2RY4, MDC1, MON1A, RASA1, ULBP2, MUC15, FAM133B, DNM2, CYP1A1, CD24, RIOK2, SRY, MCAM, IGF2BP3, HOXD1, MDH2, TPT1, NOX4, TBXAS1,
RPS6KC1, PHF5A, CYP27B1, AGAP1, EIF3A, SOX9, SLC1A5, ULK2, GRIA1, TARBP2, CCRL2, MMP12, USP17L2, TMSB10, TSGA10, RASSF4, TRPC1, S100A13, CEP350, STRN4, STYK1, EP300, NTN4, HNRNPC, PPP5C,
SNAI2, ACSM2A, SFTPD, S100P, CACNG4, CDC25A, STIM1, SPRED3, S100A4, MGAM, FKBP8, NAT1, RGS16, MAP2K3, VEGFB, BUB1B, CD74, ARCN1, GNS, NOVA1, ATG12, F11R, SVOP, MCM2, BRAF,
PPFIBP1, LSAMP, PYGO2, LARGE1, RRAS, FANCL, TXLNA, FZD2, FHOD1, CXCR2, SCTR, GMFB, RDX, ARF4, APPL1, CACNG7, ENPP5, RPL18, TSKU, NUMA1, TP73, PDGFC, ST6GAL1, FNDC3B, CSE1L,
GABRA1, MIR93, FSTL1, GNB1L, IARS1, PARVG, KCNC1, IFITM3, SLC2A3, PLAA, SGPP2, HYAL4, MIRLET7D, CYLD, HIVEP2, PAICS, NLK, CCDC8, ACTL8, CEP162, TIMP4, NPY, PLEKHB1, BDNF, OPRL1,
SFRP1, ANPEP, SLC16A4, ADD3, EPHA5, CSN1S1, PARP2, NFAT5, ANKS1A, PANX1, TOPORS, DOCK2, RAP1GAP, DMXL1, MELTF, BMX, CSTB, AXIN1, ULBP3, TES, RAD17, FEN1, PDGFD, JUND, FLT4,
CUL9, HSPA8, ATRN, NCKAP1L, REV3L, LEF1, CHST15, CNTF, FTL, RNASEH2A, YWHAB, MMUT, HMGCR, SYCP1, ADAM3A, RASL11B, RBFOX1, CCNK, CASP4, MIR211, KLHL9, KCNA5, SULF2, ZBTB46, AIM2,
SCARB1, GPR162, TNFAIP3, GOPC, ITGA3, FGF9, XRCC5, FTH1, MYLK, GZMB, TNFRSF6B, SAR1A, CYGB, ZNF195, PCSK7, AREG, LTA, SWAP70, PIGF, RNF2, GJB6, DCTD, PPP3CA, RAP2B, UNC5B,
FERMT1, MUC2, CNOT1, F2RL1, S100A6, SDF4, RUNX3, DUSP5, GAP43, ACHE, KIF5B, SLC12A6, TAT, TMPRSS11D, LUC7L, RAB1B, AGPS, KCNG2, SHARPIN, AQP1, RTP1, LHFPL3, KCNK16, CCNG2, MECOM,
CISH, NR3C1, MAOB, CSTF2, FBXL15, HUWE1, FCGR1A, STAT6, PTGDS, SRPRB, CBL, ABCA2, RHD, GAST, CENPU, TYROBP, PARG, GNAQ, KAT2B, TNFSF13B, CHKA, HOXA9, ADAT2, ACKR5, PDS5B,
SH3BGRL3, DNMT3A, TRIM11, RIPK4, CCNB1IP1, CUL1, TBK1, MAOA, DEPP1, PKN1, ARF3, LUZP4, PBXIP1, AMPD3, RBBP5, CPE, EIF3M, MEST, ADK, TRPV2, SMPD2, POFUT2, LAMA2, PDS5A, FKBP5,
STARD13, CDKN1C, DNER, HSPA5, SREBF1, EPS15, OXCT2, SCARB2, SRI, BRDT, DIS3L, ANXA4, CLIC1, NCOR1, CDC42EP3, BTBD10, ASAP3, C10orf88, CST4, NCKAP1, SNED1, SMAD7, FGFR3, IFITM1, BTBD2,
IGFBP5, EBAG9, NBEAL1, RTKN, FKBP9, SNW1, UBE2J1, MYL2, EDN1, CSPG5, METTL13, KLKB1, CD93, OSMR, HYAL2, FKBP7, CRELD2, TEK, DOCK9, MAML3, C1QBP, ENDOG, PIWIL1, GOT2, PRAF2,
SETD2, TRIM8, VIP, NMU, ZBTB20, TUBG2, DOCK6, NTM, CALY, HEY2, BCL7A, CPA4, MIPOL1, PBX3, CNTNAP1, MLX, YWHAE, SLITRK2, RAB3IP, SLITRK4, SLITRK5, CTDSP2, METAP2, ZNF296, OS9,
DOCK8, RIMS2, SLITRK6, TNFRSF9, TNFRSF4, ADAM19, SRGAP2, CTPS2, FMN2, MEGF6, NFIB, LHFPL6, SYCP3, PTPRS, FGF19, EPB41L2, ONECUT2, GAGE1, THEM5, GAGE12I, DSC1, ABHD2, SLC13A3, ASMT, POU4F2,
ARVCF, TLE5, FMN1, CAMK2B, AANAT, ZNF148, IFIT1, CLDN6, OPN4, CYP2C18, APOC2, ASCL2, EPB41, AP1AR, INPPL1, HOXD13, OAS3, TENT2, COL4A2, NKIRAS2, STT3A, SEMA3F, COL11A1, HOXA10, STIM2,
FHDC1, SRGAP3, CITED4, CELA3A, ESPL1, EME1, SLC13A5, HILPDA, SHC3, CP, MADD, MYO18A, PRAME, DCTN2, HNRNPR, CBX6, RND2, TACC1, PRELP, ATP5F1C, HMGB2, KCNK15, CHST1, MATN2, NUPR1,
FOCAD, CYP2A13, MAF1, PRC1, MIF, DUSP11, ATP8A1, CTTNBP2, FSD1, FNBP4, FREM2, ANAPC10, RTP2, KLF9, DEFB126, PLXNB2, NEK8, HES6, STAC, ATG2B, HLA-DPA1, CLDN3, LIMK2, LIMK1, L2HGDH,
FZD9, NR1I2, PLXDC1, HOXA5, MAP4K4, ALDH1L1, PLXNC1, PSMD3, ARHGEF26, NTN3, TSC22D1, SEMA6B, EMC10, PTPN4, TOP3B, COX6A1, MAST2, RMDN3, CLEC2D, GALNT13, SEC61G, PRB3, CCDC80, GSX2, ADGRE3,
ERC2, GTF3A, FCER1G, GPANK1, DPYD, PPP1R13L, APEX2, CREB3, SPAG16, DDX43, MAT1A, ITGA7, PRPF40B, BNC2, ASPA, TRPM3, ZNF629, ZNF569, ZNF763, ZNF501, RHPN2, HSD3B7, ADGRG1, DBF4, KLRB1,
KIF11, ITGA6, CTPS1, TGIF2LX, NDUFAF2, KCNH1, HCK, MOCS1, CD109, KIF16B, ZNF44, INPP5A, TCFL5, S1PR2, DDX47, CBX8, CARD6, MAGEC1, DUSP6, NFE2L2, PTGS1, CHEK2, PIK3R2, TPH1, HMOX2,
FCGR2A, CIC, CLU, GALR1, GALR2, IRX6, GCLC, GJB2, BCL3, CSNK1E, CAPG, MAL2, MOBP, PTCRA, KRT18, PTK2, MIR25, LMAN1, ANXA6, GAS6, BCR, IRX3, FANCB, OAS1, IGF2R,
FOXJ2, DPYSL3, RAB11A, ETFA, CYP2A6, BMAL1, CASD1, CD82, HVCN1, CRIPTO, POU2F1, ITGB4, FRS2, PPIG, ATP6V0A2, FCGRT, ACSS2, WNT6, ITK, TIPARP, CHRD, TGFB3, UBA1, FPGS, NPAS2,
POR, CHGA, FMOD, DFFA, TAB1, HNF1B, RPL11, NEUROG3, DCLK3, GLIS3, RANBP9, CSN3, HIC1, COL14A1, LMO1, ATAD2, DIRAS3, MRPL58, OPHN1, CCKAR, DFFB, BTG2, PLP1, PTCH2, MEN1,
JPT1, UNC5A, YWHAH, CST3, CD8B, FNDC3A, KAZALD1, CRLF1, CTTN, NRN1, MAT2A, GALE, A2M, CRY2, ITGB8, NKX2-1, TJP2, SYNCRIP, RASAL2, TRAF3, HYOU1, EEF1A1, SAG, MPST, SAPCD2,
ITGB6, DIO2, ACLY, XRN1, CEACAM1, HLA-DPB1, ASL, SOX3, CA2, KCNN3, GCLM, ITGB7, ADAM8, CACNA1F, ETS2, SOX1, GADD45G, SOX17, ELF3, EWSR1, SMAD5, CCNO, CRY1, GRIA4, TUBG1,
KRT7, BCHE, TBX1, PRMT5, ARHGEF7, BCL6B, VASN, CLOCK, PIK3C2G, TRIP6, CPEB4, STK17A, TGM1, AFF2, HSBP1, SEPTIN14, LRP1B, OIP5, DCUN1D1, LIG1, PFKFB4, POU5F1B, SCNN1D, SERPINB11, ANGPT4,
NNAT, SLC2A4RG, MAP3K20, RNF135, TTR, BCL2L13, CLK1, SERBP1, MT1A, BDH2, EPM2AIP1, SH3GL3, SPRY1, TRDMT1, EXOSC4, GSX1, ZBTB18, FILIP1L, FKBP14, PHC2, SGCA, PROK2, TNFRSF25, SLC44A1, SLC26A11,
PPP1CA, ORAI1, GALNT15, TRAF2, VBP1, KLHL2, APIP, BID
